# net

Organism: Drosophila melanogaster
Source: GTRD 18.06
Method: at least one ChIP-seq meta-cluster of the factor in the promoter, -1000 to +100 bp from the transcription start site

Bound genes (337):
aay, Ac13E, Ac78C, Acsf2, Adk2, Alh, Alp12, amon, AMPdeam, AnxB10, aos, Apoltp, app, aru, AsnS, ASPP, asRNA:CR43243, asRNA:CR44114, asRNA:CR44429, asRNA:CR45682, asRNA:CR45827, bbx, Best2, bib, bowl,
brwl, bves, C3G, C901, CadN, capu, CBP, CG10237, CG10433, CG10660, CG10738, CG11041, CG11145, CG11151, CG1142, CG11964, CG1208, CG12206, CG12316, CG12402, CG12643, CG13038, CG13058, CG13085, CG13124,
CG13204, CG13501, CG13631, CG13931, CG13933, CG14100, CG14207, CG14431, CG14434, CG14502, CG14853, CG14947, CG14968, CG15211, CG15646, CG15747, CG15784, CG1607, CG1632, CG1635, CG17075, CG17104, CG17726, CG1785, CG18418,
CG18507, CG18622, CG2004, CG2145, CG2608, CG2772, CG2816, CG2930, CG31174, CG31176, CG31431, CG31778, CG32100, CG32115, CG32512, CG32767, CG32772, CG34056, CG34136, CG34206, CG34417, CG3603, CG3630, CG3655, CG42237,
CG42524, CG4297, CG43059, CG43658, CG43736, CG44325, CG44569, CG44838, CG45064, CG45065, CG4586, CG4860, CG5254, CG5321, CG5535, CG5541, CG5693, CG5758, CG5853, CG5966, CG6006, CG6891, CG7330, CG7694, CG8034,
CG8420, CG9399, CG9522, CG9784, CG9815, chas, chb, Cht7, cnc, Cnep1r2, cpo, Cpr62Ba, Cpr72Eb, cry, csw, Cyp6a2, daw, Dic1, Dll, dmGlut, DNaseII, dnc, Dp, Dpit47, Dpp10,
dpr14, dpr20, ds, E(z), ed, eEF1alpha1, eIF2Bbeta, Elp6, Ent2, Fatp2, FBgn0003328, FBgn0019643, FBgn0028336, FBgn0086031, FBgn0260441, fray, Fsn, fws, fz2, fzr, gce, Gprk2, Gs2, GstT4, Gycbeta100B,
heca, Hexo2, Him, HmgZ, HP6, IntS6, ITP, jbug, Jheh1, JMJD7, Kah, Kank, Karl, l(1)G0320, Lamtor3, Lip4, lncRNA:CR32636, lncRNA:CR32660, lncRNA:CR34335, lncRNA:CR42657, lncRNA:CR42794, lncRNA:CR43704, lncRNA:CR43716, lncRNA:CR44091, lncRNA:CR44096,
lncRNA:CR44149, lncRNA:CR44222, lncRNA:CR44503, lncRNA:CR44547, lncRNA:CR44619, lncRNA:CR44651, lncRNA:CR44713, lncRNA:CR44723, lncRNA:CR44762, lncRNA:CR44763, lncRNA:CR44810, lncRNA:CR44867, lncRNA:CR45421, lncRNA:CR45568, lncRNA:CR45595, lncRNA:CR45650, lncRNA:CR45906, lncRNA:marge, loco, Lpin, Lrt, Mad, magu, Mal-A5, mamo,
Mec2, MED15, MESR4, MFS10, mgl, Mgstl, mir-2491, Mkp3, mlt, Mnr, Moe, moody, mrj, mrt, Msr-110, mthl5, MYPT-75D, ND-75, ND-ASHI, nebu, nej, Nepl19, Nepl20, NimC4, Oat,
Obp99b, Or88a, org-1, OtopLa, out, P5CDh1, Pax, Pde11, Pdss2, ph-p, phr6-4, pico, pigs, PKD, PNPase, pod1, PolD2, Ppa, prage, Ptpmeg2, px, qsm, Rab18, RasGAP1, rdgC,
regucalcin, Reph, RluA-1, Rnp4F, RpL18A, RpL35, RpS14b, RpS15Aa, RpS28b, Rsbp15, rt, Rtel1, Samuel, Sarm, SCaMC, scaRNA:MeU5-C46, SCOT, sdk, sea, Setd3, sff, sgg, shep, sick, Sk2,
skd, SLC22A, sm, snoRNA:Me28S-A1322, snoRNA:Me28S-A774a, snoRNA:Me28S-A774b, snoRNA:Psi18S-1347a, Sodh2, spidey, Sptr, spz3, Sqor, Stt3A, sty, sug, swa, Syx4, Tak1, Ten-a, Tgi, Timp, tmod, Tob, Treh, trio,
Trmt6, tRNA:Gln-TTG-2-1, tRNA:Glu-CTC-3-1, tRNA:Leu-CAA-2-2, trol, Tsp5D, tutl, twz, Ubr3, Ugalt, wtrw, yin
